# locomotory exploration behavior

Organism: Macaca mulatta
Source: Gene Ontology annotations
Aspect: biological process
Evidence codes: IEA electronic annotation

The specific movement from place to place of an organism in response to a novel environment.

Genes annotated directly: involved in, IEA (9):
TUBA4A SHANK3 CRBN BLOC1S6 APOE DLG4 LRRK2 DRD4 NLGN2

Identifier: GO:0035641
Parent terms: is a locomotory behavior; is a exploration behavior
